GO term: cellular localization
Species: Homo sapiens
Database: Gene Ontology annotations
Description: A cellular localization process whereby a substance or cellular entity, such as a protein complex or organelle, is transported to, and/or maintained in, a specific location within a cell including the localization of substances or cellular entities to the cell membrane.
Identifier: GO:0051641
Synonyms: cellular localisation; establishment and maintenance of cellular localization; establishment and maintenance of localization in cell or cell membrane; single organism cellular localization
Parent terms: is a cellular process; is a localization
Child terms with annotated genes: intracellular transport (1205); establishment of localization in cell (1462); maintenance of location in cell (57); actin cortical patch localization (1); localization within membrane (697); ribonucleoprotein complex localization (1)
Aspect: biological process
Further genes annotated only to more specific terms: 1950
Evidence codes: ISS sequence or structural similarity

Genes annotated directly (1):
- MYO1D (myosin ID): involved in, ISS (part of hippocampal formation; part of pontine nuclear group)
